Whole body fat-free mass 23101 raw
Homo sapiens, Enrichr library UK Biobank GWAS v1

Set type: genes mapped to variants associated with a trait
Resource: https://www.ukbiobank.ac.uk/tag/gwas/

Genes (879):
A3GALT2, AACS, AAK1, ABCB7, ABCC9, ABHD15, ABHD17C, ACAN, ACBD4, ACOXL, ACSL6, ACSS1, ACSS2, ACVR2B, ADAM28, ADAMTS10, ADAMTS17, ADAMTS19, ADCY6, ADCY9, ADGRG6, ADO, AFF3, AGBL4, AK5,
AKAP13, AKAP6, AKAP7, AKAP9, AKR1C1, ALKAL2, ALS2CL, AMIGO2, ANAPC10, ANAPC13, ANKRD11, ANKRD26, ANKRD6, ANO1, AOPEP, AP3B1, AP3D1, APC, ARHGAP21, ARHGAP24, ARHGAP26, ARHGEF12, ARHGEF2, ARHGEF26, ARHGEF40,
ARID1B, ARID3B, ARID4B, ARID5B, ARL15, ARRDC2, ARRDC5, ASCC3, ASIP, ASXL2, ASXL3, ATAD5, ATF5, ATRX, AUTS2, AXIN2, BABAM2, BAIAP2, BAK1, BANK1, BANP, BAZ1A, BBS9, BCKDHB, BCL11B,
BCL2, BCL6, BCL7A, BDNF, BEAN1, BHLHE22, BICD2, BIN1, BMP2, BMP6, BNC2, BOK, BPNT2, BPTF, BRINP3, BRWD3, BSN, C12orf42, C14orf39, C15orf61, C17orf67, C1orf54, C2CD4A, C2orf69, CABLES1,
CACNA1D, CACNA1S, CACNB2, CACUL1, CADM2, CADPS, CADPS2, CAMK2N2, CAMKMT, CAMTA1, CAPZB, CARINH, CARMIL1, CASK, CAST, CASZ1, CBFA2T2, CBLN4, CBX1, CBX8, CCDC66, CCDC88A, CCDC91, CCN3, CCNB3,
CCND1, CCND2, CCND3, CCNE1, CD164, CD34, CDC16, CDC25A, CDC42EP3, CDK2, CDK6, CDK8, CDKN1B, CELF4, CENPW, CEP120, CEP95, CFAP299, CFAP61, CGGBP1, CHCHD7, CHD2, CHD9, CHFR, CHIC1,
CHRDL1, CHSY1, CHSY3, CHURC1-FNTB, CIAO3, CIMIP6, CIT, CITED2, CLASP2, CLPTM1, CLXN, CMIP, CNBD2, CNNM2, CNOT1, CNOT4, COL14A1, COL6A1, COLGALT2, COMT, COP1, COX6A1, COX7A2L, COX7C, CPEB4,
CPNE4, CPS1, CREB5, CRIM1, CRIP1, CRTAC1, CRTC1, CSHL1, CSTF2T, CTBP2, CTIF, CTNNAL1, CUL3, CWH43, CXorf66, CXXC1, CXXC5, CYBRD1, CYP19A1, CYP2C19, CYSLTR1, CYTH1, DAB2, DACH2, DAGLB,
DAP3, DCAF8L2, DCBLD2, DCST2, DCUN1D4, DDAH1, DDC, DDIT4L, DDX27, DDX6, DEFB134, DELEC1, DGKH, DICER1, DIDO1, DIPK1A, DIPK2B, DIRC3, DIS3L2, DLC1, DLEU7, DLG5, DLK1, DMD, DMP1,
DNA2, DNAJB4, DNM3, DNMT1, DNMT3A, DOCK11, DOCK3, DOCK5, DOCK9, DOK7, DOT1L, DPF3, DTL, DUSP1, DYM, E2F7, ECE1, EDNRB, EFCAB8, EFEMP1, EFNA5, EGR1, EHBP1, EIF2AK3, ELAVL2,
ELAVL4, ELF4, ENPP2, EP400P1, EPAS1, ERGIC1, ERI1, ESR1, ETS2, ETV6, EXD1, EXOSC10, EXOSC5, EXOSC9, EZH2, FAF1, FAIM2, FAM114A2, FAM220A, FAM9B, FANCL, FAT4, FBN1, FBXO27, FBXO4,
FBXW11, FBXW2, FBXW7, FBXW8, FGD5, FGF16, FGF18, FGFRL1, FHIP1A, FHIT, FILIP1, FIP1L1, FLT3, FNDC3B, FNIP1, FOXF1, FOXK2, FOXO3, FRS2, FRYL, FST, FTO, FUBP1, FUBP3, GALR1,
GAPVD1, GCKR, GCNT4, GDF5, GDNF, GFPT2, GFRA3, GHR, GIGYF2, GIPR, GJC3, GLCCI1, GMDS, GNA12, GNAS, GNAT2, GNGT1, GNPDA2, GOLGA3, GOLM2, GPATCH2, GPC3, GPC5, GPC6, GPHN,
GPR139, GPR19, GPR26, GPRC5B, GRIA1, GRID1, GRM4, GRP, GSDMC, GTF2I, GYPA, H2BC6, HAPSTR1, HDAC9, HDHD5, HECTD4, HEXIM1, HEY2, HEYL, HHIP, HINT1, HIVEP3, HLA-C, HLA-DQB1, HLA-DRB1,
HMCES, HMGA2, HOMEZ, HOXD12, HP1BP3, HPCAL1, HS6ST3, HSD17B12, HSPD1, HUWE1, ID4, IER2, IER3, IGF1, IGF1R, IGF2, IGF2BP1, IGF2BP2, IGF2BP3, IGFBP4, IL13RA1, IL17RC, IL27, ILF3, ILRUN,
INO80C, INS-IGF2, INSR, INTS7, INVS, IPO7, IPO9, IPPK, IRS1, ISCA1, IST1, ITCH, ITGB8, ITIH3, ITM2A, ITPK1, ITSN2, JAZF1, KANSL1, KAT2B, KBTBD2, KCNA4, KCNB2, KCNE4, KCNH2,
KCNJ12, KCNJ15, KCNJ2, KCNK2, KCNK3, KCNN2, KCNQ1, KCNQ3, KCTD15, KCTD18, KDM1A, KDM2A, KDM3B, KIAA1614, KIF1A, KIF1B, KLF7, KLHL20, KLHL25, KLHL29, KLRG1, KNL1, KNTC1, KRTAP4-16, KRTAP4-9,
L3MBTL3, LAMA3, LAMC1, LCORL, LETM2, LHX3, LILRB5, LIN28A, LIN28B, LINC02875, LINC02912, LINGO2, LMNA, LMO1, LMO3, LMOD1, LMX1B, LNX2, LRFN2, LRFN5, LRP1B, LRRC36, LRRC53, LRRC9, LTBP1,
LTBP2, LUZP1, LYPLAL1, MACF1, MAD1L1, MAFB, MAGEE1, MAP2K5, MAP2K6, MAP2K7, MAP7D1, MARK3, MBNL1, MC4R, MCL1, MCPH1, MDFIC, MED13L, MED9, MEF2C, MEGF11, MEIOC, METTL15, METTL21A, MFAP2,
MGA, MKX, MLIP, MLLT10, MLXIP, MLXIPL, MMP16, MPHOSPH6, MPPED2, MRC2, MROH8, MRPS31, MRTFB, MSMP, MSRA, MSRB3, MST1R, MSTO1, MSX1, MTMR3, MTOR, MVK, MYBPC3, MYCN, MYT1L,
NADK, NAV1, NCOA1, NCOA3, NCOR2, NDRG3, NEDD1, NEDD4, NEGR1, NEK6, NEXMIF, NF1, NFATC4, NFE2L3, NFIC, NFIL3, NHSL3, NIPBL, NOA1, NOC3L, NOSTRIN, NOX4, NPR3, NR1H3, NR2F1,
NREP, NRK, NRXN3, NSUN3, NTNG1, NTRK2, NUCKS1, NUCLEOLIN, NUDT6, NUP155, NUP160, NUPR1, ODF2L, OLFM1, OLFM4, OPRM1, OR12D2, OTOL1, OTUD4, OXCT1, P2RY10, P4HA2, PA2G4, PABPC4L, PABPN1,
PAH, PAM, PAPPA, PAPPA2, PARD3, PARD3B, PARK7, PARP12, PATJ, PBDC1, PBX4, PCBP1, PCDH17, PCDH18, PCDH7, PCDH9, PCSK1, PCSK2, PCTP, PDE11A, PDE1A, PDE2A, PDE3A, PDE3B, PDIA3,
PDIA4, PDIK1L, PDXDC1, PDZRN4, PELI3, PEX2, PGP, PHC1, PHC2, PHC3, PHKA1, PIEZO1, PIK3R1, PIP4K2B, PIP5K1B, PITPNM2, PITX1, PITX2, PJA1, PKHD1, PLAC1, PLAG1, PLCL1, PLEC, PLEKHA1,
PLPP3, PMFBP1, PML, PNKD, PNMA8A, PNPLA1, POC5, POLG, POM121C, PORCN, POU3F4, POU5F1B, PPA2, PPARD, PPIL6, PPL, PPM1B, PPP1CC, PPP3R1, PPP6R3, PRIM1, PRKCA, PRKD1, PRKG1, PRKG2,
PRR13, PRSS16, PRTFDC1, PSD4, PSMD7, PTBP2, PTCH1, PTEN, PTGFR, PTOV1, PTP4A2, PTPN13, PTPN14, PXMP4, QKI, QRICH1, RAB11FIP4, RAB27B, RAB28, RAB5IF, RAD51B, RAD52, RAD54L2, RALGAPA1, RALYL,
RAP2C, RARB, RASGEF1B, RASGRF1, RAVER2, RBMS3, RBPJ, RELN, REST, RIN3, RNF144B, RNF169, RNF32-DT, RP1L1, RPF1, RPGRIP1, RPL6, RPN2, RPS6KA5, RPS6KA6, RPTOR, RRAS2, RRH, RSPO3, RTL3,
RTN4RL1, RXRA, RYBP, SAMD10, SART1, SATB2, SBF2, SBK2, SCAND1, SCD, SCGN, SCMH1, SCN4A, SCRIB, SDIM1, SEC16B, SELENOP, SEMA3F, SEPTIN14, SERPINA1, SETDB1, SF3A3, SFMBT1, SFMBT2, SH2B3,
SH3BGRL, SH3GL1, SHROOM4, SIX1, SKI, SKP2, SLA2, SLBP, SLC12A2, SLC12A4, SLC16A2, SLC22A2, SLC22A3, SLC22A4, SLC25A16, SLC25A37, SLC2A2, SLC30A10, SLC35D2, SLC35E2A, SLC38A2, SLC38A9, SLC39A11, SLC44A2, SLC44A4,
SLC6A4, SLC7A1, SLC9A4, SLCO1A2, SLF2, SLIT3, SMAD6, SMARCA1, SMCHD1, SMCO3, SMOC1, SMPD3, SNAP47, SNF8, SNU13, SNX11, SNX13, SOCS2, SORCS3, SOX5, SP3, SPAG17, SPAG6, SPATA17, SPC25,
SPG7, SPIDR, SPIN1, SPRED1, SPRY1, SPRY4, SPTBN2, SPTY2D1, SREBF2, SRP9, SRPX, SS18, SSBP2, SSBP3, ST3GAL1, STAU1, STC2, STEEP1, STK39, STX1B, STXBP6, SUFU, SUPT3H, SYNGR1, SYT10,
TAB1, TACC3, TAOK2, TARS1, TASOR, TAT, TBX22, TBX3, TCEAL4, TCF4, TCF7L2, TDRD1, TENT5A, TET2, TFAP2B, TGFB2, THBS2, TIAM2, TLCD3B, TLK1, TMEM160, TMEM161B, TMEM18, TMEM263, TMPRSS11E,
TNRC6A, TNRC6B, TOX4, TP53, TPM2, TPSB2, TPST1, TRAF3, TRIB1, TRIM13, TRIM26, TRIM27, TRIM39, TRPS1, TSEN15, TSNAXIP1, TSPAN4, TSPAN6, TSPAN9, TTBK2, TTC1, TTC28, TUBG2, TULP4, UBE2V2,
UBE3D, UBN1, UBXN7, ULK4, UNC79, UNCX, UPK3B, USP11, VAMP5, VCAN, VGLL4, VIRMA, WASHC3, WDR26, WDR35, WNK1, WNT4, WNT5A, WNT7A, XKR6, XPO4, XRN2, XXYLT1, YTHDF3, YWHAB,
YWHAQ, ZBED6, ZBTB26, ZBTB38, ZBTB7B, ZC3H4, ZCCHC13, ZCCHC24, ZDHHC15, ZEB2, ZFAT, ZFHX3, ZFHX4, ZFP64, ZHX2, ZIC3, ZNF169, ZNF322, ZNF346, ZNF462, ZNF503, ZNF560, ZNF608, ZNF628, ZNF638,
ZNF800, ZRANB1, ZSCAN9, ZSWIM6
